Set: PMC7785232 F6
Species: Homo sapiens
Database: Enrichr library PFOCR Pathways 2023
Study: PMC7785232
Set type: genes read from a pathway figure of a published paper
Resource: https://pfocr.wikipathways.org/

Genes (11):
- IL22B
- CD40 (CD40 molecule)
- GAS6 (growth arrest specific 6)
- CD44 (CD44 molecule (IN blood group))
- IFNG (interferon gamma)
- CD1C (CD1c molecule)
- CD4 (CD4 molecule)
- IL22 (interleukin 22)
- CD80 (CD80 molecule)
- MERTK (MER proto-oncogene, tyrosine kinase)
- CD86 (CD86 molecule)
